# D-tyrosyl-tRNA(Tyr) deacylase activity

Organism: Saccharomyces cerevisiae S288C
Source: Gene Ontology annotations
Aspect: molecular function
Evidence codes: IBA biological aspect of ancestor; IEA electronic annotation; IMP mutant phenotype

Catalysis of the reaction: D-tyrosyl-tRNATyr + H2O = D-tyrosine + tRNATyr. Removal of a D-tyrosine from a charged tRNA(Tyr).

Genes annotated directly (1):
- DTD1 (D-tyrosyl-tRNA(Tyr) deacylase): enables, IMP PMID:10766779; IBA; IEA

Identifier: GO:0051500
Parent terms: is a D-aminoacyl-tRNA deacylase activity
